Gene group: Rna polymerase-associated factor 1 complex (PAF1C)
Species: Drosophila melanogaster
Database: FlyBase gene groups
Identifier: FBgg0001726
Parent terms: subgroup of Transcription elongation factor complexes (TEFC)

Members (5):
Ctr9 Atu Rtf1 hyx atms
